Organism: Homo sapiens
Source: Harmonizome dataset TISSUES Experimental Tissue Protein Expression Evidence Scores
Set type: tissue
Association: protein-tissue associations by integrating evidence from experimental studies
Measurement: association by data aggregation

Genes (215):
FSTL1 ALDH1A1 CTNNA1 EHF HSPA1A HSPA8 CYBRD1 P4HB SLC2A3 ELAPOR1 SERINC1 CSDE1 TXNRD1 PROM1 DDX5 TICAM2 CANX DMBT1 FOSB PRKAR1A PRR4 UBC LTF A2M TXNIP
APLP2 EIF4G2 HIF1A CFH NT5C2 EEF1A1 NCOA4 AZIN1 EIF4B SND1 PDK4 CRISP3 LYZ FOS MUC7 CSE1L CD44 DDR1 VIM ADGRG1 HYOU1 NXF1 HSP90AB1 TGM2 SLC15A2
LAMP2 ADH1B NONO SEC31A LPO CTNNB1 SERP1 EIF4A2 GANAB GRN MED24 API5 NDRG2 CAVIN1 QARS AMD1 NR4A1 COPB1 RBMX GALC EPAS1 VCP TMED10 TOMM20 NET1
C1S TMBIM6 SLC38A2 CLIC4 FHL1 PI4KAP2 LDLR DKK3 MAT2A ACSL1 SCNN1A NAA50 IGHG1 CEACAM5 SOD2 WDR6 CP DDX3X CSNK1A1 CD24 KRT5 LMNA SPARCL1 RASAL2 SEC61A1
HDLBP ELN PAM STAT1 RBM12 SEPTIN2 CD164 SEPTIN7 ATG13 ELF1 EHD1 CLDN12 STAT3 RAB10 FKBP5 SELE ZNF207 ATXN7L3 MCFD2 SEPTIN9 NCALD CAPRIN1 COPA CDC50A PPP1CB
CD46 LMOD1 RBM47 POLR2B SLC11A2 RNF40 BBS1 DDX3Y HSP90AA1 SLC33A1 ELF3 DUSP6 ERBB3 SZRD1 F11R CLDN1 PAPOLA DHCR24 TNFRSF19 OXR1 MAGT1 OGDH CRTAP ATP5F1A POLDIP3
ALDH18A1 UBE2D3 FBXL3 KRT17 PLEKHS1 CLK1 USO1 IPO5 ACTB F13A1 MAN2B1 PRKACB APP HSPA1B MCL1 XRCC5 GDI2 DCN RGS1 WWP2 GNS ITGB1 SFRP2 TMBIM1 OS9
WDR48 MTREX CDHR3 DGCR2 CLCA2 LCP1 SLC44A4 TMEM123 NRDC CSNK1D PARP10 WSB1 ALCAM PERP KAT7 SDCBP LIMK2 AKR1C1 SH3BGRL2 LARS1 CCN2 PRKAA1 FN1 FAM216B PKM
ABCD3 EIF3L RBM8A HNRNPH1 COPB2 DEF8 PRSS23 IGHA1 PITRM1 TPP1 YME1L1 ATP1A1 VCL LGALS8 MATR3

Gene set: trachea
1: The cartilaginous and membranous tube descending from the larynx and branching into the right and left main bronchi. It is kept patent by a series of about twenty transverse horseshoe-shaped cartilages. Called also windpipe. 2: One of a system of minute tubes ramifying throughout the body of a terrestrial arthropod and delivering air to the tissues. Called also tracheal tubule. (BRENDA Tissue and Enzyme Source Ontology, BTO_0001388)
